Organism: Homo sapiens
Source: MSigDB 2026.2.Hs, Human Phenotype Ontology

Members (22):
PDX1, KCNJ11, NEUROD1, APPL1, KLF11, HNF1A, NAB2, SLC25A36, BLK, ABCC8, UCP2, CNOT1, PAX4, INSR, HADH, STAT6, HNF4A, CD274, INS, CIDEC, GCK, CEL

Gene list: HP_ABNORMAL_CIRCULATING_C_PEPTIDE_CONCENTRATION
Abnormal circulating C-peptide concentration. Any deviation from the normal concentration of C-peptide in the blood circulation. []
Exact source: HP:0030794
